Organism: Homo sapiens
Source: miEAA, miRWalk Pathways mature

microRNAs (129):
hsa-let-7a-5p hsa-let-7b-5p hsa-let-7c-5p hsa-let-7d-5p hsa-let-7e-5p hsa-let-7f-5p hsa-miR-1-3p hsa-miR-100-5p hsa-miR-101-3p hsa-miR-103a-3p hsa-miR-106a-5p hsa-miR-107 hsa-miR-10a-5p hsa-miR-10b-5p hsa-miR-122-5p hsa-miR-1226-3p hsa-miR-1229-3p hsa-miR-124-3p hsa-miR-125b-5p hsa-miR-126-3p hsa-miR-1260b hsa-miR-128-3p hsa-miR-1296-5p hsa-miR-1301-3p hsa-miR-130b-3p
hsa-miR-132-5p hsa-miR-133a-3p hsa-miR-141-3p hsa-miR-142-3p hsa-miR-148a-3p hsa-miR-148b-3p hsa-miR-149-5p hsa-miR-155-5p hsa-miR-15b-5p hsa-miR-16-5p hsa-miR-17-3p hsa-miR-17-5p hsa-miR-181a-5p hsa-miR-182-5p hsa-miR-186-5p hsa-miR-18a-3p hsa-miR-1910-5p hsa-miR-192-5p hsa-miR-193b-3p hsa-miR-196b-5p hsa-miR-197-3p hsa-miR-19a-3p hsa-miR-19b-3p hsa-miR-204-5p hsa-miR-205-5p
hsa-miR-206 hsa-miR-21-5p hsa-miR-214-3p hsa-miR-215-5p hsa-miR-218-5p hsa-miR-219a-5p hsa-miR-22-3p hsa-miR-221-3p hsa-miR-222-3p hsa-miR-23a-3p hsa-miR-23b-3p hsa-miR-24-2-5p hsa-miR-25-3p hsa-miR-26a-5p hsa-miR-26b-5p hsa-miR-27a-3p hsa-miR-27b-3p hsa-miR-296-3p hsa-miR-29c-3p hsa-miR-30a-3p hsa-miR-30a-5p hsa-miR-30b-5p hsa-miR-30d-5p hsa-miR-30e-3p hsa-miR-30e-5p
hsa-miR-31-5p hsa-miR-32-5p hsa-miR-320a-3p hsa-miR-320b hsa-miR-324-3p hsa-miR-324-5p hsa-miR-326 hsa-miR-328-3p hsa-miR-330-5p hsa-miR-331-3p hsa-miR-331-5p hsa-miR-335-5p hsa-miR-33a-5p hsa-miR-33b-5p hsa-miR-340-3p hsa-miR-340-5p hsa-miR-342-3p hsa-miR-346 hsa-miR-34a-5p hsa-miR-361-5p hsa-miR-365a-3p hsa-miR-375-3p hsa-miR-378a-3p hsa-miR-378a-5p hsa-miR-421
hsa-miR-423-3p hsa-miR-423-5p hsa-miR-424-5p hsa-miR-425-5p hsa-miR-455-3p hsa-miR-484 hsa-miR-505-3p hsa-miR-505-5p hsa-miR-589-3p hsa-miR-590-3p hsa-miR-598-3p hsa-miR-615-3p hsa-miR-652-3p hsa-miR-671-3p hsa-miR-671-5p hsa-miR-7-5p hsa-miR-744-5p hsa-miR-760 hsa-miR-769-3p hsa-miR-877-3p hsa-miR-877-5p hsa-miR-92a-3p hsa-miR-92b-3p hsa-miR-93-5p hsa-miR-935
hsa-miR-941 hsa-miR-96-5p hsa-miR-98-5p hsa-miR-99a-5p

microRNA set: WP536 Calcium Regulation in the Cardiac Cell
